Organism: Danio rerio
Source: Alliance of Genome Resources disease annotations
Evidence codes: IEA electronic annotation

Associated genes (11):
- bdnf (brain derived neurotrophic factor): marker via orthology, IEA based on Bdnf (Rno)
- tph2 (tryptophan hydroxylase 2 (tryptophan 5-monooxygenase)): implicated via orthology, IEA based on Tph2 (Rno)
- crp5 (c-reactive protein, pentraxin-related 5): marker via orthology, IEA based on CRP (Hsa)
- htr2ab (5-hydroxytryptamine receptor 2Ab): implicated via orthology, IEA based on Htr2a (Rno)
- crp6 (C-reactive protein 6): marker via orthology, IEA based on CRP (Hsa)
- apcs (amyloid P component, serum): marker via orthology, IEA based on CRP (Hsa)
- crp3 (C-reactive protein 3): marker via orthology, IEA based on CRP (Hsa)
- htr2aa (5-hydroxytryptamine receptor 2Aa): implicated via orthology, IEA based on Htr2a (Rno)
- crp7 (C-reactive protein 7): marker via orthology, IEA based on CRP (Hsa)
- ache (acetylcholinesterase (Yt blood group)): marker via orthology, IEA based on Ache (Rno)
- crp4 (C-reactive protein 4): marker via orthology, IEA based on CRP (Hsa)

Further genes annotated to more specific terms (18):
- adcyap1r1a (ADCYAP receptor type Ia)
- ank3a (ankyrin 3a)
- ank3b (ankyrin 3b)
- baxa (BCL2 associated X, apoptosis regulator a)
- bcl2a (BCL2 apoptosis regulator a)
- caspa (caspase a)
- caspb (caspase b)
- caspbl (caspase b, like)
- grin2aa (glutamate ionotropic receptor NMDA type subunit 2A a)
- hspa5 (heat shock protein family A (Hsp70) member 5)
- mdm2 (MDM2 proto-oncogene)
- nr3c1 (nuclear receptor subfamily 3, group C, member 1 (glucocorticoid receptor))
- ntrk2a (neurotrophic tyrosine kinase, receptor, type 2a)
- oprm1 (opioid receptor, mu 1)
- pdia3 (protein disulfide isomerase family A, member 3)
- sigmar1 (sigma receptor chaperone 1)
- wfs1a (Wolfram syndrome 1a (wolframin))
- zgc:153993 (zgc:153993)

Disease: acute stress disorder
An anxiety disorder that has symptom flashbacks, has symptom bad dreams, has symptom frightening thoughts, has symptom avoidance or has symptom hyperarousal of PTSD occurring within one month of a traumatic experience as Acute Stress Disorder or ASD.
Identifier: DOID:6088
Synonyms: acute stress disorders; acute stress disorders, traumatic; acute stress reaction; traumatic stress disorder; traumatic stress disorders
Parent terms: is a anxiety disorder; is a Trauma and Stressor Related Disorders
Child terms with annotated genes: post-traumatic stress disorder (20)
